Organism: Caenorhabditis elegans
Source: WormBase anatomy annotations

Genes expressed here (2):
- egl-18 (Putative transcription factor egl-18): WBPaper00004833
- elt-6 (Transcription factor elt-6): WBPaper00004833

Structure: MSappapa
embryonic cell
Identifier: WBbt:0006698
Parent terms: is a apoptotic cell; is a embryonic cell
